Organism: Drosophila melanogaster
Source: FlyEnrichr library GO Biological Process GeneRIF Predicted zscore
Set type: genes predicted for the term from their co-expression with genes already linked to it

Genes (57):
Akap200 aop Arf1 blanks BubR1 Cdc42 CG3251 chic cpb Cul4 CycY dos drk E2f1 Eb1 emb ena Ge-1 Git Hipk IntS14 Iswi kibra Klp61F koi
kuz Lam loco Mo25 Moe mst ncd Notum Nsun2 Pabp2 Pak3 pav pnr Prosap Rab35 Rac1 RhoGAP18B Rip11 scaf scra spi Src42A step sti Strica
Tis11 trr tsh ush Vang yata zfh1

Gene set: mesoderm development (GO:0007498)
